Erythrokeratodermia-cardiomyopathy syndrome
Homo sapiens, Orphanet rare diseases and associated genes

Erythrokeratodermia-cardiomyopathy syndrome is a rare, genetic erythrokeratoderma disorder characterized by generalized cutaneous erythema with fine white scales and pruritus refractory to treatment, progressive dilated cardiomyopathy, palmoplantar keratoderma, sparse or absent eyebrows and eyelashes, sparse scalp hair, nail dystrophy, and dental enamel anomalies. Variable features include failure to thrive, developmental delay, and development of corneal opacities. Histology shows psoriasiform acanthosis, hypogranulosis, and compact orthohyperkeratosis.

Identifier: ORPHA:476096
Parent terms: is a Syndrome associated with dilated cardiomyopathy; is a Genetic erythrokeratoderma; is a Rare genetic odontologic disease; is a Erythrokeratoderma; is a Rare disease with odontological manifestation

Associated genes (1):
- DSP (desmoplakin): disease-causing germline mutation(s), PMID:26604139
